Set: HPR1
Species: Saccharomyces cerevisiae
Database: YeastEnrichr library PPI Hubs BioGRID 2018
Set type: interaction partners of the named gene

Genes (51):
- PAF1 (Paf1p)
- RSP5 (NEDD4 family E3 ubiquitin-protein ligase)
- HPR1 (Hpr1p)
- CDC73 (Cdc73p)
- THP2 (Thp2p)
- CCR4 (CCR4-NOT core exoribonuclease subunit CCR4)
- PUF3 (mRNA-binding protein PUF3)
- YRA1 (RNA-binding protein YRA1)
- YRA2 (Yra2p)
- MEX67 (Mex67p)
- CSE4 (centromeric DNA-binding histone H3-like protein CSE4)
- MFT1 (Mft1p)
- PRP22 (DEAH-box ATP-dependent RNA helicase PRP22)
- PRP16 (DEAH-box RNA helicase PRP16)
- MLP2 (Mlp2p)
- AHA1 (Aha1p)
- GBP2 (single-stranded telomeric DNA-binding/mRNA-binding protein)
- RPT6 (proteasome regulatory particle base subunit RPT6)
- RPC82 (DNA-directed RNA polymerase III subunit C82)
- HRB1 (mRNA-binding protein)
- CBC2 (nuclear cap-binding protein subunit CBC2)
- NNK1 (protein kinase NNK1)
- SRP1 (karyopherin alpha)
- ASF1 (nucleosome assembly factor ASF1)
- VAM6 (Vam6p)
- CTK1 (cyclin-dependent serine/threonine protein kinase CTK1)
- RRP45 (exosome non-catalytic core subunit RRP45)
- SUB2 (ATP-dependent RNA helicase SUB2)
- THO2 (Tho2p)
- FPK1 (serine/threonine protein kinase FPK1)
- STO1 (Sto1p)
- SSB1 (Hsp70 family ATPase SSB1)
- PRB1 (proteinase B)
- SYF1 (mRNA splicing protein SYF1)
- TEX1 (Tex1p)
- CPR7 (peptidylprolyl isomerase CPR7)
- SWT1 (mRNA-processing endoribonuclease)
- ISW1 (chromatin-remodeling ATPase ISW1)
- RRP6 (exosome nuclease subunit RRP6)
- SRO9 (Sro9p)
- TFG2 (transcription factor IIF subunit TFG2)
- RPO21 (DNA-directed RNA polymerase II core subunit RPO21)
- RPB2 (DNA-directed RNA polymerase II core subunit RPB2)
- SAC3 (Sac3p)
- IMD3 (IMP dehydrogenase IMD3)
- SSK2 (mitogen-activated protein kinase kinase kinase SSK2)
- NAB2 (mRNA-binding protein NAB2)
- SWD3 (Swd3p)
- ATG17 (protein kinase regulatory subunit ATG17)
- NAM7 (ATP-dependent RNA helicase NAM7)
- ULS1 (translocase ULS1)
